Phenotype: caudal fin blood vessel
Species: Danio rerio
Database: ZFIN single-gene phenotypes, by affected structure or process
Description: Blood vessel located within the caudal fin.
Identifier: ZFA:0005304
Parent terms: is a anatomical entity; is a fin blood vessel; part of caudal fin vasculature
Aspect: zebrafish anatomy

Genes whose perturbation gives this phenotype (2):
- notch3 (notch receptor 3): (hemorrhagic) notch3<st51/st51> ZDB-PUB-130708-28; (displaced) notch3<st51/st51> ZDB-PUB-130708-28; (increased diameter) notch3<st51/st51> ZDB-PUB-130708-28; 3 more
- slc12a7a (solute carrier family 12 member 7a): (increased size) slc12a7a<dmh39/+>; y1Tg ZDB-PUB-190902-23
